Organism: Mus musculus
Source: miEAA, miRTarBase mature

microRNAs (11):
mmu-miR-5135 mmu-miR-541-5p mmu-miR-363-5p mmu-miR-339-3p mmu-miR-709 mmu-miR-3089-5p mmu-miR-876-5p mmu-miR-706 mmu-miR-298-5p mmu-miR-1195 mmu-miR-742-3p

microRNA set: Rbms2
